Organism: Mus musculus
Source: RegNetwork

Targets (6):
- Foxp3 (forkhead box P3)
- Smarca4 (SWI/SNF related, matrix associated, actin dependent regulator of chromatin, subfamily a, member 4)
- Ptpn13 (protein tyrosine phosphatase, non-receptor type 13)
- Pik3r1 (phosphoinositide-3-kinase regulatory subunit 1)
- Smarca2 (SWI/SNF related BAF chromatin remodeling complex subunit ATPase 2)
- Pik3r2 (phosphoinositide-3-kinase regulatory subunit 2)

Regulator: Brd7 (bromodomain containing 7)
